Organism: Mus musculus
Source: Gene Ontology annotations
Aspect: molecular function
Evidence codes: IEA electronic annotation; ISO sequence orthology

Genes annotated directly (2):
- Amhr2 (anti-Mullerian hormone type 2 receptor): enables, ISO; IEA
- Tgfbr2: enables, IEA; ISO

GO term: transforming growth factor beta receptor activity, type II
Combining with transforming growth factor beta to initiate a change in cell activity; upon ligand binding, binds to and catalyzes the phosphorylation of a type I TGF-beta receptor.
Identifier: GO:0005026
Synonyms: type II TGF-beta receptor activity; type II TGFbeta receptor activity; type II transforming growth factor beta receptor activity
Parent terms: is a transforming growth factor beta receptor activity
